Bone Marrow-L2-AXL+ Dendritic Cell
Homo sapiens, Enrichr library Azimuth 2023

Set type: marker genes of a cell type
Resource: https://azimuth.hubmapconsortium.org/

Genes (9):
CLEC10A, LILRA4, PLD4, PPP1R14A, PROC, SCN9A, SCT, TGFBI, UPK3A
